GO term: broken chromosome clustering
Species: Sus scrofa
Database: Gene Ontology annotations
Description: The process of bringing together chromosomes fragments resulting from DNA damage. Broken chromosome tethering during mitosis ensures clustered segregation of the fragments to a single daughter cell nucleus, facilitating re-ligation with limited chromosome scattering and loss and enhancing genome integrity.
Identifier: GO:0141112
Parent terms: is a chromosome organization; part of DNA damage response
Aspect: biological process
Evidence codes: IEA electronic annotation

Genes annotated directly (2):
- CIP2A (cellular inhibitor of PP2A): involved in, IEA
- TOPBP1 (DNA topoisomerase II binding protein 1): involved in, IEA
